Organism: Homo sapiens
Source: Enrichr library DisGeNET
Set type: genes associated with a disease
Resource: https://www.disgenet.org

Genes (15):
- CEL (carboxyl ester lipase)
- CSF2 (colony stimulating factor 2)
- ETNK1 (ethanolamine kinase 1)
- ETV6 (ETS variant transcription factor 6)
- FGFR1 (fibroblast growth factor receptor 1)
- FIP1L1 (factor interacting with PAPOLA and CPSF1)
- IL2 (interleukin 2)
- IL5 (interleukin 5)
- JAK2 (Janus kinase 2)
- PDGFRA (platelet derived growth factor receptor alpha)
- PDGFRB (platelet derived growth factor receptor beta)
- RRAGA (Ras related GTP binding A)
- RRBP1 (ribosome binding protein 1)
- TGFA (transforming growth factor alpha)
- WT1 (WT1 transcription factor)

Gene set: Hypereosinophilic syndrome
